GO term: establishment or maintenance of microtubule cytoskeleton polarity
Species: Schizosaccharomyces pombe
Database: Gene Ontology annotations
Description: Any cellular process that results in the specification, formation or maintenance of polarized microtubule-based cytoskeletal structures.
Identifier: GO:0030951
Parent terms: is a microtubule cytoskeleton organization; is a establishment or maintenance of cytoskeleton polarity
Aspect: biological process
Evidence codes: IBA biological aspect of ancestor; IEA electronic annotation; IMP mutant phenotype

Genes annotated directly (3):
- alp14 (microtubule polymerase alp14): involved in, IEA; IBA
- dis1 (TOG/XMAP215 microtubule plus end tracking polymerase Dis1): involved in, IEA; IBA
- klp2 (kinesin-14 family minus-end directed microtubule motor Klp2): involved in, IMP PMID:16002618
